Organism: Mus musculus
Source: Enrichr library MGI Mammalian Phenotype 2017
Set type: genes associated with a phenotype

Genes (32):
- Abcb4 (ATP-binding cassette, sub-family B member 4)
- Acp5 (acid phosphatase 5, tartrate resistant)
- Bglap (bone gamma carboxyglutamate protein)
- Camk4 (calcium/calmodulin-dependent protein kinase IV)
- Casp3 (caspase 3)
- Csf1 (colony stimulating factor 1 (macrophage))
- Ctsk (cathepsin K)
- Dmp1 (dentin matrix protein 1)
- Fbn1 (fibrillin 1)
- Fbn2 (fibrillin 2)
- Frzb (frizzled-related protein)
- Galc (galactosylceramidase)
- Gc (vitamin D binding protein)
- Gsn (gelsolin)
- Ibsp (integrin binding sialoprotein)
- Il6 (interleukin 6)
- Khdrbs1 (KH domain containing, RNA binding, signal transduction associated 1)
- Ltbp3 (latent transforming growth factor beta binding protein 3)
- Mgp (matrix Gla protein)
- Mmp14 (matrix metallopeptidase 14 (membrane-inserted))
- Ncoa1 (nuclear receptor coactivator 1)
- Npr3 (natriuretic peptide receptor 3)
- Pax8 (paired box 8)
- Rag1 (recombination activating 1)
- Sfrp4 (secreted frizzled-related protein 4)
- Sost (sclerostin)
- Spon1 (spondin 1, (f-spondin) extracellular matrix protein)
- Thra (thyroid hormone receptor alpha)
- Tnfrsf11a (tumor necrosis factor receptor superfamily, member 11a, NFKB activator)
- Tnfrsf11b (tumor necrosis factor receptor superfamily, member 11b (osteoprotegerin))
- Tshr (thyroid stimulating hormone receptor)
- Tyrobp (TYRO protein tyrosine kinase binding protein)

Gene set: MP:0002998 abnormal bone remodeling
